Organism: Homo sapiens
Source: Harmonizome dataset Pathway Commons Protein-Protein Interactions
Set type: interacting protein
Association: protein-protein associations from low-throughput or high-throughput protein-protein interaction data
Measurement: association by data aggregation

Genes (44):
AFDN, ALDH6A1, AXIN1, BEX2, BRME1, CDC25A, CDC5L, CORO1A, CORO1C, DAZAP2, DRAP1, EHMT2, ELF2, ERBIN, ERG, GATA1, GATA2, GATA3, HNRNPM, ISL1, KDM5A, KDM5B, KIF3B, LDB1, LYL1,
MAPRE2, MAPRE3, NCAPH2, NHLH1, PHC2, RB1, RBBP8, RELA, RLIM, SMAD2, SP1, SSBP2, STAT1, STIP1, TAL1, TAL2, TCF3, TLX3, UBC

Gene set: LMO2
LIM domain only 2 (rhombotin-like 1). LMO2 encodes a cysteine-rich, two LIM-domain protein that is required for yolk sac erythropoiesis. The LMO2 protein has a central and crucial role in hematopoietic development and is highly conserved. The LMO2 transcription start site is located approximately 25 kb downstream from the 11p13 T-cell translocation cluster (11p13 ttc), where a number T-cell acute lymphoblastic leukemia-specific translocations occur. Alternative splicing results in multiple transcript variants encoding different isoforms.[provided by RefSeq, Nov 2008] (NCBI Entrez Gene Database, 4005)
Link: http://www.ncbi.nlm.nih.gov/gene/4005
